Cell type: Heart cell, Heart
Species: Homo sapiens
Database: CellMarker 2.0
Papers: Tissue-specific 5-hydroxymethylcytosine landscape of the human genome. Nature communications 2021 (PMID 34253716)
Tissue: Heart
Condition: normal

Marker genes (1):
- NPPB (natriuretic peptide B): experiment (PMID 34253716)
